Gene list: LINC02851
Species: Homo sapiens
Database: Enrichr library lncHUB lncRNA Co-Expression
Set type: genes whose expression correlates most with the named gene across public RNA-seq samples
Resource: https://amp.pharm.mssm.edu/lnchub/

Genes (100):
- CDPF1 (cysteine rich DPF motif domain containing 1)
- AMBP (alpha-1-microglobulin/bikunin precursor)
- ACBD4 (acyl-CoA binding domain containing 4)
- SMIM11B
- SLC22A9 (solute carrier family 22 member 9)
- CCS (copper chaperone for superoxide dismutase)
- BLOC1S1 (biogenesis of lysosomal organelles complex 1 subunit 1)
- CCDC167 (coiled-coil domain containing 167)
- FAHD2A (fumarylacetoacetate hydrolase domain containing 2A)
- SMIM11 (small integral membrane protein 11)
- SPATA24 (spermatogenesis associated 24)
- C17orf100 (chromosome 17 open reading frame 100)
- SDHAF1 (succinate dehydrogenase complex assembly factor 1)
- SDSL (serine dehydratase like)
- C19orf73 (chromosome 19 open reading frame 73)
- APOC2 (apolipoprotein C2)
- ZNF444 (zinc finger protein 444)
- MRPL55 (mitochondrial ribosomal protein L55)
- ALKBH2 (alkB homolog 2, alpha-ketoglutarate dependent dioxygenase)
- DLEC1 (DLEC1 cilia and flagella associated protein)
- APOA1 (apolipoprotein A1)
- GCSH (glycine cleavage system protein H)
- ZNHIT1 (zinc finger HIT-type containing 1)
- NDUFB7 (NADH:ubiquinone oxidoreductase subunit B7)
- ARIH2OS (ARIH2 opposite strand lncRNA)
- NDUFAF8 (NADH:ubiquinone oxidoreductase complex assembly factor 8)
- A1BG (alpha-1-B glycoprotein)
- TMEM205 (transmembrane protein 205)
- CPSF4L (cleavage and polyadenylation specific factor 4 like)
- ZMAT5 (zinc finger matrin-type 5)
- FMC1 (formation of mitochondrial complex V assembly factor 1)
- ETFB (electron transfer flavoprotein subunit beta)
- SIRT4 (sirtuin 4)
- APOC1 (apolipoprotein C1)
- DMAP1 (DNA methyltransferase 1 associated protein 1)
- ATOX1 (antioxidant 1 copper chaperone)
- DDT (D-dopachrome tautomerase)
- ENDOG (endonuclease G)
- CNBD2 (cyclic nucleotide binding domain containing 2)
- SNRNP35 (small nuclear ribonucleoprotein U11/U12 subunit 35)
- PEMT (phosphatidylethanolamine N-methyltransferase)
- U2AF1L4 (U2 small nuclear RNA auxiliary factor 1 like 4)
- TMEM86B (transmembrane protein 86B)
- APOC4-APOC2 (APOC4-APOC2 readthrough (NMD candidate))
- CUTA (cutA divalent cation tolerance homolog)
- PET100 (PET100 cytochrome c oxidase chaperone)
- DDTL (D-dopachrome tautomerase like)
- FUOM (fucose mutarotase)
- SELENOO (selenoprotein O)
- HINT2 (histidine triad nucleotide binding protein 2)
- USE1 (unconventional SNARE in the ER 1)
- ACOT13 (acyl-CoA thioesterase 13)
- OCEL1 (occludin/ELL domain containing 1)
- GATD3B
- NDUFA3 (NADH:ubiquinone oxidoreductase subunit A3)
- DCXR (dicarbonyl and L-xylulose reductase)
- ABHD1 (abhydrolase domain containing 1)
- LOC102724560 (cystathionine beta-synthase like)
- SAT2 (spermidine/spermine N1-acetyltransferase family member 2)
- NDUFB1 (NADH:ubiquinone oxidoreductase subunit B1)
- CLDND2 (claudin domain containing 2)
- GALT (galactose-1-phosphate uridylyltransferase)
- MMAB (metabolism of cobalamin associated B)
- UQCC6 (ubiquinol-cytochrome c reductase complex assembly factor 6)
- WDR83 (WD repeat domain 83)
- GAMT (guanidinoacetate N-methyltransferase)
- CCDC142 (coiled-coil domain containing 142)
- STKLD1 (serine/threonine kinase like domain containing 1)
- CCDC159 (coiled-coil domain containing 159)
- TCP10L (t-complex 10 like)
- GRHPR (glyoxylate and hydroxypyruvate reductase)
- LSMEM2 (leucine rich single-pass membrane protein 2)
- SURF1 (SURF1 cytochrome c oxidase assembly factor)
- TMEM42 (transmembrane protein 42)
- HSPB9 (heat shock protein family B (small) member 9)
- SUGP1 (SURP and G-patch domain containing 1)
- SLC27A5 (solute carrier family 27 member 5)
- BRICD5 (BRICHOS domain containing 5)
- MBLAC1 (metallo-beta-lactamase domain containing 1)
- C1orf50 (chromosome 1 open reading frame 50)
- DXO (decapping exoribonuclease)
- MRPL53 (mitochondrial ribosomal protein L53)
- XTBD1 (XRN2 binding domain containing 1)
- GCAT (glycine C-acetyltransferase)
- ABHD8 (abhydrolase domain containing 8)
- MST1 (macrophage stimulating 1)
- HAGH (hydroxyacylglutathione hydrolase)
- GCDH (glutaryl-CoA dehydrogenase)
- NDUFA2 (NADH:ubiquinone oxidoreductase subunit A2)
- CHST13 (carbohydrate sulfotransferase 13)
- MGMT (O-6-methylguanine-DNA methyltransferase)
- RFNG (RFNG O-fucosylpeptide 3-beta-N-acetylglucosaminyltransferase)
- PNKP (polynucleotide kinase 3'-phosphatase)
- TZMP1 (transition zone microprotein 1)
- YBEY (ybeY metalloendoribonuclease)
- TCEA2 (transcription elongation factor A2)
- HSCB (HscB mitochondrial iron-sulfur cluster cochaperone)
- PEX39 (peroxisomal biogenesis factor 39)
- ZNF691 (zinc finger protein 691)
- PRADC1 (protease associated domain containing 1)
